# arthrogryposis, renal dysfunction, and cholestasis 1

Organism: Caenorhabditis elegans
Source: Alliance of Genome Resources disease annotations
Evidence codes: IEA electronic annotation

An arthrogryposis, renal dysfunction, and cholestasis that has material basis in homozygous or compound heterozygous mutation in VPS33B on 15q26.1.

Associated genes (1):
- vps-33.2 (Vacuolar protein sorting-associated protein 33B): implicated via orthology, IEA based on VPS33B (Hsa)

Identifier: DOID:0111353
Synonyms: ARCS1; biliary malformation with renal tubular insufficiency; cholestatic jaundice and renal tubular insufficiency; Lutz-Richner-Landolt syndrome; renal tubular insufficiency, cholestatic jaundice, and multiple congenital anomalies
Parent terms: is a ARC syndrome; is a Jaundice; is a Multiple Abnormalities
